serine-type peptidase activity
Candida parapsilosis CDC317, Gene Ontology annotations

Catalysis of the hydrolysis of peptide bonds in a polypeptide chain by a catalytic mechanism that involves a catalytic triad consisting of a serine nucleophile that is activated by a proton relay involving an acidic residue (e.g. aspartate or glutamate) and a basic residue (usually histidine).

Identifier: GO:0008236
Parent terms: is a peptidase activity; is a serine hydrolase activity
Child terms with annotated genes: serine-type endopeptidase activity (13); serine-type exopeptidase activity (5)
Aspect: molecular function
Evidence codes: IEA electronic annotation

Genes annotated directly: enables, IEA (10):
- CPAR2_406840 (S8 family peptidase)
- CPAR2_703940 (proteinase B)
- CPAR2_804040 (S8 family peptidase)
- CPAR2_804050 (S8 family peptidase)
- DAP2 (Dap2p)
- IMP1 (endopeptidase catalytic subunit)
- IMP2 (endopeptidase catalytic subunit)
- KEX2 (kexin)
- PRB1 (Prb1p)
- STE13 (Ste13p)

Further genes annotated to more specific terms (11):
CPAR2_800740, CPAR2_703000, PIM1, CPAR2_701590, CPAR2_407990, CPAR2_602440, CPAR2_403410, RBD1, CPAR2_102250, CPAR2_407980, CPAR2_403420
